GO term: zinc ion transmembrane transport
Species: Pseudomonas aeruginosa PAO1
Database: Gene Ontology annotations
Description: A process in which a zinc II ion is transported from one side of a membrane to the other by means of some agent such as a transporter or pore.
Identifier: GO:0071577
Synonyms: zinc II ion transmembrane transport; zinc ion membrane transport; zinc transmembrane transport
Parent terms: is a zinc ion transport; is a monoatomic cation transmembrane transport
Child terms with annotated genes: zinc ion import across plasma membrane (1)
Aspect: biological process
Evidence codes: IBA biological aspect of ancestor; IEA electronic annotation

Genes annotated directly (2):
- PA0397 (cation efflux system protein): involved in, IBA
- PA1297 (metal transporter): involved in, IBA

Genes annotated directly: involved in, IEA (5):
PA3963, PA2435, znuC, PA5498, PA3690

Further genes annotated to more specific terms (1):
- znuB (zinc ABC transporter permease)
